Glial cell, Nerve
Homo sapiens, CellMarker 2.0

Cell Ontology: CL:0000125
Papers: Sensory fibres expressing capsaicin receptor TRPV1 in patients with rectal hypersensitivity and faecal urgency. Lancet (London, England) 2003 (PMID 12573376)
Tissue: Nerve
Condition: normal

Marker genes (1):
- S100A1 (S100 calcium binding protein A1): reported as S100; experiment (PMID 12573376)
